Organism: Aspergillus nidulans FGSC A4
Source: Gene Ontology annotations
Aspect: cellular component
Evidence codes: IBA biological aspect of ancestor; IEA electronic annotation

Genes annotated directly (2):
- ANIA_05881 (Nur1/Mug154 family protein): is active in, IBA
- ANIA_04265 (condensin subunit BRN1): is active in, IEA

Further genes annotated to more specific terms (2):
hhtA, ANIA_06554

GO term: CENP-A containing chromatin
The specialized chromatin located in the centromeric core region or the entire centromeric region in organisms with point centromeres, which is enriched for CENP-A-containing nucleosomes. This chromatin forms a 3-dimensional structure which provides a platform for kinetochore assembly and microtubule attachment.
Identifier: GO:0061638
Synonyms: centromeric core region chromatin; chromatin containing CENP-A
Parent terms: is a chromatin; part of chromosome, centromeric core domain
Child terms with annotated genes: CENP-A containing nucleosome (2)
